Organism: Homo sapiens
Source: Enrichr library Rummagene transcription factors
Set type: gene sets mined from supplementary tables of open-access papers
Resource: https://rummagene.com/

Genes (58):
- MYD88 (MYD88 innate immune signal transduction adaptor)
- HNF1A (HNF1 homeobox A)
- PTCH1 (patched 1)
- NPM1 (nucleophosmin 1)
- STK11 (serine/threonine kinase 11)
- SOCS1 (suppressor of cytokine signaling 1)
- PRDM1 (PR/SET domain 1)
- VHL (von Hippel-Lindau tumor suppressor)
- ZRSR2P1 (ZRSR2 pseudogene 1)
- PMS1 (PMS1 homolog 1, mismatch repair system component)
- TNFAIP3 (TNF alpha induced protein 3)
- NF2 (NF2, moesin-ezrin-radixin like (MERLIN) tumor suppressor)
- PRKAR1A (protein kinase cAMP-dependent type I regulatory subunit alpha)
- TSC1 (TSC complex subunit 1)
- FAS (Fas cell surface death receptor)
- PBRM1 (polybromo 1)
- WT1 (WT1 transcription factor)
- TNFRSF14 (TNF receptor superfamily member 14)
- TSC2 (TSC complex subunit 2)
- SDHC (succinate dehydrogenase complex subunit C)
- PAX5 (paired box 5)
- PTPN11 (protein tyrosine phosphatase non-receptor type 11)
- PRF1 (perforin 1)
- PALB2 (partner and localizer of BRCA2)
- BCOR (BCL6 corepressor)
- SOX2 (SRY-box transcription factor 2)
- SDHAF2 (succinate dehydrogenase complex assembly factor 2)
- NOTCH2 (notch receptor 2)
- RET (ret proto-oncogene)
- AMER1 (APC membrane recruitment protein 1)
- NKX2-1 (NK2 homeobox 1)
- PHOX2B (paired like homeobox 2B)
- TSHR (thyroid stimulating hormone receptor)
- SMARCB1 (SWI/SNF related BAF chromatin remodeling complex subunit B1)
- SUFU (SUFU negative regulator of hedgehog signaling)
- REL (REL proto-oncogene, NF-kB subunit)
- RECQL4 (RecQ like helicase 4)
- PPP2R1A (protein phosphatase 2 scaffold subunit Aalpha)
- WRN (WRN RecQ like helicase)
- MYCN (MYCN proto-oncogene, bHLH transcription factor)
- PMS2 (PMS1 homolog 2, mismatch repair system component)
- XPA (XPA, DNA damage recognition and repair factor)
- PHF6 (PHD finger protein 6)
- SF3B1 (splicing factor 3b subunit 1)
- SETD2 (SET domain containing 2, histone lysine methyltransferase)
- ZRSR2 (zinc finger CCCH-type, RNA binding motif and serine/arginine rich 2)
- PDGFRA (platelet derived growth factor receptor alpha)
- WAS (WASP actin nucleation promoting factor)
- XPC (XPC complex subunit, DNA damage recognition and repair factor)
- TET2 (tet methylcytosine dioxygenase 2)
- NRAS (NRAS proto-oncogene, GTPase)
- SRSF2 (serine and arginine rich splicing factor 2)
- PIK3R1 (phosphoinositide-3-kinase regulatory subunit 1)
- SDHB (succinate dehydrogenase complex iron sulfur subunit B)
- SBDS (SBDS ribosome maturation factor)
- SMARCA4 (SWI/SNF related BAF chromatin remodeling complex subunit ATPase 4)
- SDHD (succinate dehydrogenase complex subunit D)
- PIK3CA (phosphatidylinositol-4,5-bisphosphate 3-kinase catalytic subunit alpha)

Set: PMC4070589-NIHMS573166-supplement-1.pdf-51-MYCL1 MYCL
Study: PMC4070589
